# acetylgalactosaminyl-O-glycosyl-glycoprotein beta-1,6-N-acetylglucosaminyltransferase activity

Organism: Bos taurus
Source: Gene Ontology annotations
Aspect: molecular function
Evidence codes: IEA electronic annotation

Catalysis of the reaction: N-acetyl-beta-D-glucosaminyl-1,3-N-acetyl-D-galactosaminyl-R + UDP-N-acetyl-D-glucosamine = N-acetyl-beta-D-glucosaminyl-1,6-(N-acetyl-beta-D-glucosaminyl-1,3)-N-acetyl-D-galactosaminyl-R + UDP.

Genes annotated directly (1):
- GCNT3 (glucosaminyl (N-acetyl) transferase 3, mucin type): enables, IEA

Identifier: GO:0047225
Parent terms: is a acetylglucosaminyltransferase activity; is a catalytic activity, acting on a glycoprotein
